# vertebral cartilage condensation

Organism: Mus musculus
Source: Alliance of Genome Resources curated wild-type expression
Aspect: anatomical structure

Genes expressed here (293):
- 9530018H14Rik: (TS21, RNA in situ) PMID:26633036
- Adamts10: (TS25, RNA in situ) PMID:15355968
- Adamts9: (TS19, RNA in situ) PMID:15939373
- Adamtsl5: (TS25, immunohistochemistry) PMID:23010571
- Adipor1: (TS20, RNA in situ) PMID:15939384; (TS23, RNA in situ) PMID:15939384
- Adipor2: (TS23, RNA in situ) PMID:15939384
- Adm: (TS21, immunohistochemistry) PMID:9724050; (TS22, RNA in situ) PMID:9724050
- Aebp1: (TS21, immunohistochemistry) PMID:15749083
- Aff1: (TS21, RNA in situ) PMID:9365243
- Aff3: (TS21, RNA in situ) PMID:12079280
- Ager: (TS24, immunohistochemistry) PMID:19679874
- Alk: (TS21, immunohistochemistry) PMID:16458083
- Ambp: (TS20, RNA in situ) PMID:12204273
- Amelx: (TS21, immunohistochemistry) PMID:19097165
- Ankrd6 (ankyrin repeat domain 6): (TS20, RNA in situ) PMID:12203740
- Ano1: (TS22, RNA in situ) PMID:18729231
- Ano3: (TS22, RNA in situ) PMID:18729231
- Ano5: (TS21, RNA in situ) PMID:17418107
- Aoc3: (TS20, immunohistochemistry) PMID:18729210; (TS22, immunohistochemistry) PMID:18729210
- Apcdd1: (TS21, RNA in situ) PMID:15465500
- Apod: (TS20, RNA in situ) PMID:11744388
- Arnt2: (TS21, RNA in situ) PMID:12502753
- Arsi: (TS20, RNA in situ) PMID:20503373
- Arsj: (TS22, RNA in situ) PMID:20503373
- Aspn (asporin): (TS22, RNA in situ) PMID:11152695
- Atoh8: (TS22, knock-in reporter) PMID:25578518; (TS20, knock-in reporter) PMID:25578518
- Bex3: (TS21, RNA in situ) PMID:33100228
- Bhlhe41: (TS22, RNA in situ) PMID:12175508; (TS20, RNA in situ) PMID:12175508
- Bicc1: (TS20, RNA in situ) PMID:11231089
- Bmp5: (TS21, RNA in situ) PMID:7958439; (TS19, RNA in situ) PMID:7958439
- Bmp7: (TS22, RNA in situ) PMID:7605753; (TS21, RNA in situ) PMID:7490098
- Bmper (BMP-binding endothelial regulator): (TS22, RNA in situ) PMID:14516682; (TS20, RNA in situ) PMID:20807528; 3 more
- Bmx: (TS20, RNA in situ) PMID:11382770
- Boc: (TS23, RNA in situ) PMID:11891987; (TS20, RNA in situ) PMID:11891987; 1 more
- Brwd1: (TS20, immunohistochemistry) PMID:12889071; (TS20, RNA in situ) PMID:12889071
- Cacna1h (calcium channel, voltage-dependent, T type, alpha 1H subunit): (TS20, RNA in situ) PMID:12060068
- Cbs: (TS20, RNA in situ) PMID:12588964
- Ccn2: (TS20, RNA in situ) PMID:12712324
- Cdh11: (TS22, RNA in situ) PMID:7750649
- Ceacam1 (CEA cell adhesion molecule 1): (TS23, RNA in situ) PMID:2133556
- Cep164: (TS20, knock-in reporter) PMID:31990917
- Chrd: (TS20, immunohistochemistry) PMID:20807528; (TS19, RNA in situ) PMID:10767089; 1 more
- Clec10a: (TS22, immunohistochemistry) PMID:9613827
- Clec3a: (TS22, immunohistochemistry) PMID:29146595
- Cnmd (chondromodulin): (TS24, RNA in situ) PMID:10213081; (TS21, RNA in situ) PMID:10213081; 1 more
- Cobl: (TS22, knock-in reporter) PMID:14512015; (TS23, knock-in reporter) PMID:14512015
- Col10a1: (TS23, RNA in situ) PMID:17579353; (TS22, RNA in situ) PMID:17579353
- Col11a1: (TS23, RNA in situ) PMID:9560475
- Col11a2: (TS23, RNA in situ) PMID:9560475
- Col2a1: (TS20, RNA in situ) PMID:9119111; (TS20, RNA in situ) PMID:18691704; 16 more
- Colec11: (TS21, immunohistochemistry) PMID:21258343
- Comp: (TS21, immunohistochemistry) PMID:11052496; (TS26, immunohistochemistry) PMID:11052496
- Corin: (TS21, RNA in situ) PMID:10329693
- Cpa6 (carboxypeptidase A6): (TS22, RNA in situ) PMID:15950771
- Cpxm1: (TS21, RNA in situ) PMID:10073577
- Csrp2: (TS20, RNA in situ) PMID:11748300
- Cthrc1: (TS22, immunohistochemistry) PMID:16678498; (TS22, RNA in situ) PMID:16678498
- Cxcl15: (TS20, immunohistochemistry) PMID:10714680
- Cxcr2: (TS21, immunohistochemistry) PMID:11444905
- Daam1 (dishevelled associated activator of morphogenesis 1): (TS20, RNA in situ) PMID:15533824
- Daam2: (TS20, RNA in situ) PMID:15533824
- Dhrs3: (TS22, RNA in situ) PMID:9853961
- Dixdc1: (TS22, RNA in situ) PMID:16378754
- Dlk1: (TS17, RNA in situ) PMID:12665558; (TS22, immunohistochemistry) PMID:20023171; 1 more
- Dlk2: (TS24, RNA in situ) PMID:30888503
- Dnm3os: (TS23, knock-in reporter) PMID:18985749
- Dst: (TS22, RNA in situ) PMID:11514586
- E2f2: (TS21, RNA in situ) PMID:9376316
- E2f4: (TS20, RNA in situ) PMID:9376316; (TS26, RNA in situ) PMID:9376316
- Eepd1: (TS21, RNA in situ) PMID:16139508
- Efemp1: (TS20, RNA in situ) PMID:12915309; (TS19, RNA in situ) PMID:12915309; 1 more
- Ehd1: (TS23, immunohistochemistry) PMID:10395801
- Eif3e: (TS20, immunohistochemistry) PMID:9260927
- Emilin1: (TS21, RNA in situ) PMID:12475644
- Emilin3: (TS21, immunohistochemistry) PMID:14706625
- En1: (TS20, RNA in situ) PMID:2908202; (TS20, immunohistochemistry) PMID:19940436
- Epha2: (TS22, immunohistochemistry) PMID:8183555
- Esr1 (estrogen receptor 1 (alpha)): (TS22, immunohistochemistry) PMID:18513276
- Extl3: (TS19, RNA in situ) PMID:14618397; (TS20, RNA in situ) PMID:14618397
- Eya1 (EYA transcriptional coactivator and phosphatase 1): (TS25, RNA in situ) PMID:9817915; (TS22, RNA in situ) PMID:9006082; 3 more
- Eya2: (TS19, RNA in situ) PMID:9006082; (TS20, RNA in situ) PMID:9006082
- F2rl2: (TS23, RNA in situ) PMID:15457341
- Fam124b: (TS20, immunohistochemistry) PMID:23285124
- Fancc: (TS22, RNA in situ) PMID:8789444; (TS21, RNA in situ) PMID:8789444
- Fbln1 (fibulin 1): (TS21, RNA in situ) PMID:8850569
- Fbln2: (TS21, RNA in situ) PMID:8850569
- Fgf12: (TS20, RNA in situ) PMID:9232594
- Fgf13: (TS20, RNA in situ) PMID:10644718
- Fgfr1: (TS20, RNA in situ) PMID:1321062; (TS20, RNA in situ) PMID:1667382; 1 more
- Fgfr2: (TS22, RNA in situ) PMID:8393815; (TS22, RNA in situ) PMID:1667382; 2 more
- Fgfrl1: (TS25, RNA in situ) PMID:12813049
- Fgl2: (TS21, immunohistochemistry) PMID:14742694
- Flnb: (TS21, knock-in reporter) PMID:17635842
- Fn1: (TS24, immunohistochemistry) PMID:8937746; (TS20, immunohistochemistry) PMID:8937746
- Fosb: (TS23, immunohistochemistry) PMID:8668344
- Foxa2: (TS21, RNA in situ) PMID:8187630; (TS22, RNA in situ) PMID:8187630; 1 more
- Foxa3: (TS21, RNA in situ) PMID:8187630; (TS22, RNA in situ) PMID:8187630
- Foxc1: (TS17, knock-in reporter) PMID:9635428; (TS20, knock-in reporter) PMID:9635428
- Fxn: (TS22, RNA in situ) PMID:9331900
- Gas1: (TS20, RNA in situ) PMID:11356029; (TS22, RNA in situ) PMID:11356029
- Gas2: (TS21, immunohistochemistry) PMID:10049561
- Gdf10: (TS20, RNA in situ) PMID:39307303
- Glg1: (TS22, immunohistochemistry) PMID:20023171
- Gli1: (TS22, RNA in situ) PMID:8150204
- Gli2: (TS22, RNA in situ) PMID:8150204
- Gli3 (GLI-Kruppel family member GLI3): (TS22, RNA in situ) PMID:8150204
- Glmn: (TS22, RNA in situ) PMID:15053987
- Golgb1: (TS20, immunohistochemistry) PMID:9260927
- Gpld1: (TS20, immunohistochemistry) PMID:15946906
- Gpx4: (TS21, RNA in situ) PMID:16458079
- Grb14: (TS22, immunohistochemistry) PMID:39343875
- Has1: (TS23, immunohistochemistry) PMID:24057227
- Has2: (TS23, immunohistochemistry) PMID:24057227
- Has3: (TS23, immunohistochemistry) PMID:24057227
- Hdac1: (TS21, RNA in situ) PMID:20979029
- Hdac2: (TS21, RNA in situ) PMID:20979029
- Hdac3: (TS21, RNA in situ) PMID:20979029
- Hivep1: (TS20, RNA in situ) PMID:10825206
- Hlx: (TS19, RNA in situ) PMID:8901056
- Hmga2: (TS22, immunohistochemistry) PMID:30654938; (TS21, immunohistochemistry) PMID:30654938; 2 more
- Hmgb1: (TS24, immunohistochemistry) PMID:19679874
- Hoxa10: (TS19, RNA in situ) PMID:26238020
- Hoxa11: (TS19, RNA in situ) PMID:26238020
- Hoxa4: (TS20, RNA in situ) PMID:2569969; (TS20, RNA in situ) PMID:2576400; 1 more
- Hoxa5: (TS19, RNA in situ) PMID:2575552; (TS20, RNA in situ) PMID:2575552; 1 more
- Hoxa6: (TS19, RNA in situ) PMID:2575552; (TS20, RNA in situ); 1 more
- Hoxa7: (TS19, RNA in situ) PMID:2575552; (TS20, RNA in situ) PMID:2575552; 1 more
- Hoxa9: (TS19, RNA in situ) PMID:26238020; (TS20, RNA in situ) PMID:7667266
- Hoxb4: (TS20, RNA in situ) PMID:2576400
- Hoxb6: (TS19, RNA in situ) PMID:8104549; (TS19, RNA in situ) PMID:8786996; 1 more
- Hoxc10: (TS21, RNA in situ) PMID:9510030; (TS20, RNA in situ) PMID:9510030; 2 more
- Hoxc11: (TS22, RNA in situ) PMID:9510030; (TS21, RNA in situ) PMID:9510030; 1 more
- Hoxc6: (TS20, RNA in situ); (TS20, RNA in situ) PMID:7905473
- Hoxc8 (homeobox C8): (TS21, RNA in situ) PMID:2458220; (TS20, RNA in situ) PMID:2575552; 1 more
- Hoxd10: (TS20, RNA in situ) PMID:12217321; (TS20, RNA in situ) PMID:2569969; 1 more
- Hoxd11: (TS19, RNA in situ) PMID:12217321; (TS20, RNA in situ) PMID:12217321; 3 more
- Hoxd12: (TS20, RNA in situ) PMID:12217321; (TS19, RNA in situ) PMID:12217321
- Hoxd13: (TS20, RNA in situ) PMID:12217321; (TS19, RNA in situ) PMID:12217321
- Hoxd9: (TS20, RNA in situ) PMID:2569969; (TS20, RNA in situ) PMID:9409668
- Hspa5: (TS21, immunohistochemistry) PMID:21239500; (TS21, immunohistochemistry) PMID:22527697
- Hspg2: (TS17, immunohistochemistry) PMID:9337134; (TS17, RNA in situ) PMID:9337134; 1 more
- Id1 (inhibitor of DNA binding 1, HLH protein): (TS20, RNA in situ) PMID:1361374; (TS20, RNA in situ) PMID:7637581
- Id2: (TS20, RNA in situ) PMID:7637581
- Id3: (TS20, RNA in situ) PMID:7547505; (TS21, RNA in situ) PMID:7655079; 1 more
- Igf2r: (TS25, RNA in situ) PMID:1319896
- Ihh: (TS22, RNA in situ) PMID:9486541
- Il11ra2 (interleukin 11 receptor subunit alpha 2): (TS20, RNA in situ) PMID:1283314
- Iqgap1: (TS23, RNA in situ) PMID:15457341
- Iqgap2: (TS23, RNA in situ) PMID:15457341
- Itgb5: (TS21, RNA in situ) PMID:11936189
- Lclat1: (TS22, RNA in situ) PMID:20503378
- Lgals3: (TS22, RNA in situ) PMID:7655085; (TS22, immunohistochemistry) PMID:7655085
- Lmf1: (TS23, RNA in situ) PMID:25302068; (TS20, RNA in situ) PMID:25302068
- Lox: (TS21, RNA in situ) PMID:12524683
- Loxl3 (lysyl oxidase-like 3): (TS22, immunohistochemistry) PMID:26307084
- Lpar1 (lysophosphatidic acid receptor 1): (TS17, RNA in situ) PMID:20458606; (TS19, RNA in situ) PMID:20458606
- Ltbp3: (TS22, RNA in situ) PMID:25669657
- Lum: (TS23, immunohistochemistry) PMID:12128073
- Maf: (TS19, RNA in situ) PMID:12381733
- Magel2: (TS22, RNA in situ) PMID:27436578
- Manf: (TS20, RNA in situ) PMID:18718866; (TS21, immunohistochemistry) PMID:18718866
- Map2k7: (TS20, RNA in situ) PMID:9405446
- Map3k5: (TS25, immunohistochemistry) PMID:9367868
- Matn1: (TS20, immunohistochemistry) PMID:8665920; (TS21, immunohistochemistry) PMID:11102754; 1 more
- Matn3 (matrilin 3): (TS21, immunohistochemistry) PMID:11102754
- Matn4: (TS22, immunohistochemistry) PMID:11279097
- Mdk: (TS21, RNA in situ) PMID:1689730
- Mecom (MDS1 and EVI1 complex locus): (TS20, knock-in reporter) PMID:34407416; (TS22, knock-in reporter) PMID:34407416
- Mef2c: (TS21, RNA in situ) PMID:8026334
- Meox1: (TS19, RNA in situ) PMID:9389448
- Meox2 (mesenchyme homeobox 2): (TS17, RNA in situ) PMID:1363541
- Mest: (TS20, RNA in situ)
- Mfap2: (TS21, RNA in situ) PMID:8262979
- Mgp: (TS22, RNA in situ) PMID:7754814; (TS20, RNA in situ) PMID:7754814
- Mia: (TS21, RNA in situ) PMID:8621736
- Mir376c (microRNA 376c): (TS20, RNA in situ) PMID:27471470
- Mir666: (TS20, RNA in situ) PMID:27471470
- Mkx: (TS19, RNA in situ) PMID:16408284
- Mllt3: (TS22, knock-in reporter) PMID:12242306; (TS17, knock-in reporter) PMID:12242306; 2 more
- Msx2: (TS19, RNA in situ) PMID:9207129
- Mtdh: (TS22, immunohistochemistry) PMID:20736086
- Musk: (TS22, RNA in situ) PMID:7624144
- Nat1: (TS21, immunohistochemistry) PMID:9839355
- Nat2: (TS21, immunohistochemistry) PMID:9839355
- Nbas: (TS24, immunohistochemistry) PMID:29929043
- Ncoa1: (TS21, RNA in situ) PMID:9708794
- Ncor2: (TS21, RNA in situ) PMID:10097068
- Nedd4: (TS26, knock-in reporter) PMID:19345204
- Neo1: (TS22, immunohistochemistry) PMID:16552762; (TS21, RNA in situ) PMID:9441666
- Nkx3-2: (TS19, RNA in situ) PMID:21913311; (TS20, RNA in situ) PMID:9256352
- Nppc: (TS22, RNA in situ) PMID:15196958
- Nrp2: (TS21, RNA in situ) PMID:11442635
- Ofcc1: (TS22, RNA in situ) PMID:19766735
- Ostf1: (TS23, knock-in reporter) PMID:28936620
- P3h1: (TS20, RNA in situ) PMID:19652424; (TS21, RNA in situ) PMID:18798549
- P3h2: (TS20, RNA in situ) PMID:19652424; (TS21, RNA in situ) PMID:18798549
- P3h3: (TS20, RNA in situ) PMID:19652424; (TS21, RNA in situ) PMID:18798549
- Papss2: (TS20, RNA in situ) PMID:17436279
- Pax1: (TS21, RNA in situ) PMID:8187635; (TS20, RNA in situ) PMID:2453291
- Pax9: (TS20, RNA in situ) PMID:7649395; (TS22, RNA in situ) PMID:7649395
- Pbx1: (TS21, immunohistochemistry) PMID:11566859; (TS20, immunohistochemistry) PMID:11118899
- Pclaf: (TS19, RNA in situ) PMID:16815099
- Pcsk5: (TS20, RNA in situ) PMID:8698813
- Pdgfa: (TS22, knock-in reporter) PMID:25166724
- Pdgfc: (TS22, immunohistochemistry) PMID:11744381
- Pdgfra: (TS22, knock-in reporter) PMID:25884589; (TS22, immunohistochemistry) PMID:25884589
- Peg3: (TS21, RNA in situ) PMID:10704281; (TS20, RNA in situ) PMID:8563758
- Pkd1: (TS21, RNA in situ) PMID:10213389; (TS20, immunohistochemistry) PMID:10213389; 3 more
- Pkd2: (TS20, RNA in situ) PMID:10781953; (TS21, immunohistochemistry) PMID:10409293
- Plagl1: (TS21, RNA in situ) PMID:14745959
- Plpp3: (TS21, knock-in reporter) PMID:19123136
- Pmp22: (TS19, RNA in situ) PMID:8847735
- Pomc: (TS21, RNA in situ) PMID:29316344
- Postn: (TS20, immunohistochemistry) PMID:18040074; (TS21, immunohistochemistry) PMID:18040074
- Prdm16: (TS20, immunohistochemistry) PMID:33732701
- Prelp: (TS23, RNA in situ) PMID:11527931; (TS22, immunohistochemistry) PMID:11731272
- Prickle1: (TS20, RNA in situ) PMID:14516664
- Prkd3: (TS20, immunohistochemistry) PMID:18439271; (TS21, immunohistochemistry) PMID:18439271
- Pten: (TS21, immunohistochemistry) PMID:9990064
- Pth1r: (TS22, RNA in situ) PMID:7524627
- Ptp4a1 (protein tyrosine phosphatase 4a1): (TS20, RNA in situ) PMID:10194868
- Ptpn23: (TS20, knock-in reporter) PMID:19378249
- Ptprd: (TS22, RNA in situ) PMID:9784606; (TS24, RNA in situ) PMID:9784606
- Ptprs: (TS24, RNA in situ) PMID:9784606; (TS22, RNA in situ) PMID:9784606
- Rara: (TS21, RNA in situ) PMID:10842077
- Rarg: (TS20, RNA in situ) PMID:2161730
- Rbfox1 (RNA binding protein, fox-1 homolog (C. elegans) 1): (TS20, immunohistochemistry) PMID:11471052
- Reck: (TS21, RNA in situ) PMID:17298979
- Rgmb: (TS22, RNA in situ) PMID:15053976
- Rian: (TS23, RNA in situ) PMID:21855964; (TS23, RNA in situ) PMID:21305344
- Riox1: (TS22, immunohistochemistry) PMID:19927124
- Ror2: (TS20, RNA in situ) PMID:10651906; (TS21, knock-in reporter) PMID:10700182
- Runx1 (runt related transcription factor 1): (TS20, RNA in situ) PMID:7647375
- Runx2: (TS24, immunohistochemistry) PMID:29929043; (TS20, RNA in situ) PMID:9182762; 1 more
- S100b: (TS24, immunohistochemistry) PMID:19679874
- Scube3: (TS19, RNA in situ) PMID:17258941
- Sdc2: (TS25, immunohistochemistry) PMID:8187643
- Sdcbp: (TS26, immunohistochemistry) PMID:23180153; (TS22, immunohistochemistry) PMID:23180153; 1 more
- Serpine2 (serine (or cysteine) peptidase inhibitor, clade E, member 2): (TS21, RNA in situ) PMID:8306878; (TS19, RNA in situ) PMID:8306878; 2 more
- Serpinh1: (TS20, immunohistochemistry) PMID:9880238
- Set: (TS26, RNA in situ) PMID:10847589
- Sfrp2: (TS20, RNA in situ) PMID:9853965; (TS22, RNA in situ) PMID:9853965
- Sim2 (single-minded family bHLH transcription factor 2): (TS21, RNA in situ) PMID:8661115; (TS17, RNA in situ) PMID:8661115; 1 more
- Slc10a7: (TS22, RNA in situ) PMID:30082715; (TS20, RNA in situ) PMID:30082715
- Slc2a4: (TS25, RNA in situ) PMID:10965149; (TS21, RNA in situ) PMID:10965149
- Smad1: (TS20, immunohistochemistry) PMID:18789316; (TS20, immunohistochemistry) PMID:20807528
- Smad9: (TS22, knock-in reporter) PMID:16765933; (TS24, knock-in reporter) PMID:16765933
- Smarca4: (TS23, RNA in situ) PMID:7904967
- Smarcad1: (TS20, RNA in situ) PMID:1489724
- Sned1: (TS22, RNA in situ) PMID:15162516
- Snx19: (TS19, RNA in situ) PMID:19877062
- Sox5: (TS20, RNA in situ) PMID:9755172
- Sox6: (TS20, RNA in situ) PMID:9755172
- Sox8: (TS24, knock-in reporter) PMID:11564878
- Sox9 (SRY (sex determining region Y)-box 9): (TS20, immunohistochemistry) PMID:26134413; (TS20, immunohistochemistry) PMID:16678811; 13 more
- Sparcl1 (SPARC-like 1): (TS20, RNA in situ) PMID:9199668
- Spata13: (TS22, RNA in situ) PMID:12799088
- Spp1: (TS22, immunohistochemistry) PMID:7785919
- St3gal5: (TS21, RNA in situ) PMID:11059835; (TS18, RNA in situ) PMID:11059835
- Stc1: (TS22, immunohistochemistry) PMID:10810309; (TS17, RNA in situ) PMID:11897801; 1 more
- Stra6: (TS20, RNA in situ) PMID:9203140; (TS19, RNA in situ) PMID:9203140
- Sts: (TS22, RNA in situ) PMID:9348204
- Sufu: (TS21, RNA in situ) PMID:11557033
- Sulf2: (TS22, RNA in situ) PMID:20503373
- Tacc1: (TS20, immunohistochemistry) PMID:16496324
- Tagln2: (TS22, RNA in situ) PMID:12049783
- Tbx15: (TS20, RNA in situ) PMID:15652702; (TS22, RNA in situ) PMID:15652702
- Tfdp1 (transcription factor Dp 1): (TS22, RNA in situ) PMID:9000141; (TS20, RNA in situ) PMID:9000141; 2 more
- Tgfb1: (TS21, immunohistochemistry) PMID:9724050; (TS21, immunohistochemistry) PMID:3320058; 3 more
- Tgfb2: (TS20, RNA in situ) PMID:2015789; (TS20, immunohistochemistry) PMID:1955457
- Tgfb3: (TS20, immunohistochemistry) PMID:1955457; (TS20, RNA in situ) PMID:2015789; 1 more
- Tgfbi: (TS22, RNA in situ) PMID:12963107; (TS22, RNA in situ) PMID:15907457; 2 more
- Tgfbr1: (TS23, RNA in situ) PMID:9879710; (TS20, immunohistochemistry) PMID:9879710; 1 more
- Tgfbr2: (TS20, immunohistochemistry) PMID:9879710; (TS21, immunohistochemistry) PMID:9879710; 1 more
- Tgif2: (TS23, RNA in situ) PMID:15749073; (TS20, RNA in situ) PMID:15749073
- Thsd7b: (TS21, RNA in situ) PMID:16139508
- Tiam2: (TS22, RNA in situ) PMID:10364228
- Tie1: (TS20, RNA in situ) PMID:1384789
- Tle1: (TS22, RNA in situ) PMID:8645603
- Tle3: (TS22, RNA in situ) PMID:8645603
- Tnfaip2: (TS22, RNA in situ) PMID:8106408
- Trps1: (TS20, RNA in situ) PMID:14516672; (TS21, RNA in situ) PMID:18054290
- Trpv4: (TS25, knock-in reporter) PMID:33620083
- Ttc3: (TS18, RNA in situ) PMID:10473140
- Twist2: (TS21, RNA in situ) PMID:7589808
- Twsg1: (TS21, immunohistochemistry) PMID:16905550; (TS19, RNA in situ) PMID:12665593
- Ube2e1: (TS20, RNA in situ) PMID:22783725; (TS24, RNA in situ) PMID:22783725; 1 more
- Ucma (upper zone of growth plate and cartilage matrix associated): (TS21, RNA in situ) PMID:18156182
- Vhl: (TS21, RNA in situ) PMID:8521303
- Wwp2: (TS21, RNA in situ) PMID:15328023
- Zbtb16 (zinc finger and BTB domain containing 16): (TS20, RNA in situ) PMID:7623123
- Zfp521: (TS20, RNA in situ) PMID:19095088
- Zscan10: (TS20, RNA in situ) PMID:25111779

Further genes annotated to more specific terms (54):
- 4930555G01Rik (RIKEN cDNA 4930555G01 gene)
- Anxa5 (annexin A5)
- Arf4 (ARF GTPase 4)
- Arnt (aryl hydrocarbon receptor nuclear translocator)
- Bmpr1b (bone morphogenetic protein receptor, type 1B)
- C1qtnf3 (C1q and tumor necrosis factor related protein 3)
- Ccn1 (cellular communication network factor 1)
- Cdh2 (cadherin 2)
- Cdkn1c (cyclin dependent kinase inhibitor 1C)
- Chad (chondroadherin)
- Dlx5 (distal-less homeobox 5)
- Dpp6 (dipeptidylpeptidase 6)
- Dpt (dermatopontin)
- Eif3i (eukaryotic translation initiation factor 3, subunit I)
- Fam91a1 (family with sequence similarity 91, member A1)
- Fhod3 (formin homology 2 domain containing 3)
- Fosl2 (fos-like antigen 2)
- Foxc2 (forkhead box C2)
- Foxl2 (forkhead box L2)
- Gata6 (GATA binding protein 6)
- Gm16434 (predicted gene 16434)
- Gm3099 (predicted gene 3099)
- Gm6676 (predicted gene 6676)
- Gpx7 (glutathione peroxidase 7)
- H2-T10 (histocompatibility 2, T region locus 10)
- H2-T22 (histocompatibility 2, T region locus 22)
- Hgf (hepatocyte growth factor)
- Hoxa3 (homeobox A3)
- Hoxb3 (homeobox B3)
- Hoxb5 (homeobox B5)
- Hoxb8 (homeobox B8)
- Hoxc5 (homeobox C5)
- Hoxc9 (homeobox C9)
- Hoxd3 (homeobox D3)
- Hoxd4 (homeobox D4)
- Hoxd8 (homeobox D8)
- Klk10 (kallikrein related-peptidase 10)
- Lef1 (lymphoid enhancer binding factor 1)
- Lgr5 (leucine rich repeat containing G protein coupled receptor 5)
- Mab21l2 (mab-21-like 2)
- Ndnf (neuron-derived neurotrophic factor)
- Nsg2 (neuron specific gene family member 2)
- Ogn (osteoglycin)
- Pamr1 (peptidase domain containing associated with muscle regeneration 1)
- Plod1 (procollagen-lysine, 2-oxoglutarate 5-dioxygenase 1)
- Ribc2 (RIB43A domain with coiled-coils 2)
- Scube2 (signal peptide, CUB domain, EGF-like 2)
- Sdc4 (syndecan 4)
- Slc35e3 (solute carrier family 35, member E3)
- Sorbs1 (sorbin and SH3 domain containing 1)
- Srpx (sushi-repeat-containing protein)
- Tcf7 (transcription factor 7, T cell specific)
- Timp1 (tissue inhibitor of metalloproteinase 1)
- Uncx (UNC homeobox)

Identifier: EMAPA:32669
Parent terms: is a cartilage condensation; part of axial skeleton
Child terms with annotated genes: cervical vertebral cartilage condensation (35); lumbar vertebral cartilage condensation (28); thoracic vertebral cartilage condensation (41); sacral vertebral cartilage condensation (41); tail vertebral cartilage condensation (9)
